Compound: 1-(2-Chlorophenyl)piperazine
Species: Homo sapiens
Database: DSigDB
Evidence: PubChem bioassay activity

Targets (1):
- NFE2L2 (NFE2 like bZIP transcription factor 2): Ratio Potency (uM) 27.6418 uM
